Organism: Homo sapiens
Source: ChEA3, ENCODE ChIP-seq library
Content: genes bound by the factor in one ENCODE ChIP-seq experiment

Putative targets (821):
TMEM183BP, TSR2, KIF16B, DRAP1, RSRC1, SNX27, MIR3143, RBM6, CDK5, PDLIM5, PSMB1, ZNHIT2, MIA2, PRRG2, RNH1, CLEC16A, DSTYK, AP4S1, ZER1, TOMM6, CTCF, RPL23, IMMT, DHX33, CCN1,
RIC1, DNAJC30, RPL22, GFRA4, ERV3-1, SERPINA5, TEX2, SPRY4, PKNOX1, PCP4L1, LDAF1, MARF1, CDC25C, ZNF841, EIPR1, CCT8, RPS27, DGKH, HIPK1, OFD1, KBTBD6, LMCD1, RPS6KB2, BRD10, ACO2,
RPL10, ZNF556, STRADB, POLR1F, ZFYVE1, IER2, DHDDS, MIR3648-1, STK16, COX16, SSNA1, SOCS1, VTRNA1-2, GSTCD, CETN3, PSMD3, AP2B1, PELP1, DNM2, COPS2, ELL2, EIF2B3, LIX1L, FAM32A, H2BC12,
STRN3, XPO6, PLAC8, LENG8, CMTR1, JMJD6, ACTN3, TOP2A, CCNK, HSPA12A, ZNF548, SPAG7, RBM41, DNAH7, PUS10, KLHDC4, PALM3, TPK1, NEMP1, INO80D, RANBP9, GABARAPL2, CCDC12, SLC11A2, AP3M1,
CPSF4, KCTD20, RNF8, CCDC86, PINX1, KDM7A, GCAT, CCNB1IP1, MOB3C, GALNT4, TMX2, PALB2, EMC3, FLNA, ZNF252P, TMBIM4, GLRX3, EMC4, SSU72, SURF6, CAP2, NDUFA11, UBFD1, ZSWIM4, AIDA,
NFX1, SNRPA1, FBXO43, BYSL, NFXL1, TMEM237, ASB2, NUP155, BRD3OS, PEX16, PIGU, RRAS, ZNF850, MORC2, TRAPPC12, TYW2, FBXL15, FOSB, MAP3K11, FKBPL, NOL12, RMND1, ARPC5, ADAR, ASPA,
NR1H2, UBE2T, VIL1, DUSP5, ADPGK, FAM53C, NAGPA, RMDN3, TNS4, MRPS18C, NME1, ZNHIT3, H2AC11, PDCL3, FBXW9, ATAD3B, SNORD60, MEGF8, CDKAL1, SLC35F5, NDUFS1, BCL10, MED27, KNG1, DVL3,
TRMT10A, PARP2, H2BC5, SLC4A2, FGD4, LIN54, FDXR, G3BP2, RNU11, SPAG4, CFL1, RPS27A, TMEM167B, BATF2, CAMTA2, TRIAP1, KLF7, H3C2, GAN, FBXO45, PTPN11, RLF, FBXW5, B4GALT1, ING4,
DLD, ARHGAP1, CTIF, TUFT1, VTN, SLX9, ROCK2, FAM149B1, LANCL2, LEAP2, FBXL9P, GLB1L, CDK11B, NR2F1, ZNF133, ACTG1, MAPRE1, SLC2A4, GBP1, FBXO7, LRP12, MTIF2, NPHP1, LMAN2L, CTBS,
CCNA2, DNAJC2, HMGXB4, CDK12, POLD4, CABIN1, SLC17A2, GORASP1, GPHN, DPY19L3, DENND1A, SF3B5, MIR4727, SNRPB2, TMEM208, GNG4, CCDC59, RBM42, WDR74, TTLL5, BARD1, TMEM123, MED19, QTRT2, ZEB1,
H2BC8, ECD, MIR658, WDR45B, RBSN, KDSR, RANBP6, OSGIN2, ZNF614, HIPK2, LSM14B, RNU12, ZNF253, BAP1, SNORA7A, NR2F6, DHRS1, TYW1B, BLOC1S5-TXNDC5, HNMT, ADK, C8G, MIR4665, GRK6, TBC1D14,
SEPTIN9, CNN2, SPTLC1, STX18, RASAL2, SCPEP1, KRT19, NCAPH2, NPAS2, DAPK3, SKIC3, TBCC, SBDSP1, DIPK1A, SLC35E1, CHMP1B, RAD51AP2, USPL1, DDAH1, B4GALT7, NOC4L, WWTR1-AS1, FERMT2, DHRS2, HELZ,
TCIRG1, SLC5A3, NUP54, NUBPL, EGR4, CAPZB, GLIPR2, ATXN1, RPL18, HNRNPF, TAF3, PARP1, MIR3678, FBLIM1, SH3PXD2B, SNORD12, NGDN, DEXI, SNORD12B, OST4, MTG2, LARP7, NACC1, VMAC, CPPED1,
NFE2L2, PRPF31, EGR1, H1-4, DDX51, SEPTIN2, CEP70, MIR4426, AKIRIN1, CRIPT, SMG7-AS1, POC1B, SLC68A1, GIN1, RNU4ATAC, PHF5A, CIDECP1, PLOD1, ACOT2, TAF11, KDM8, NEURL2, TCF7, RPL32, METTL23,
ARPC4-TTLL3, PDCD5, DEGS1, MBNL1, PSMG4, RND3, ZNF579, BROX, LIN52, SHB, GOLT1B, ARPP19, TCEA1, NDE1, FGD6, TMEM183A, TPM2, ZNF140, NUDT6, MRPL1, CNOT1, FBXW7, ANAPC2, MYO1E, LIG3,
HFM1, E2F8, CAND1, IL17F, RPL24, SCAF1, MRPS15, NKX2-5, ZNF26, CAPN10, INO80, VPS72, PGBD4, A2M, KATNB1, CSTF1, SNX18, OXNAD1, COPS4, CMC1, ATXN1L, H2AC12, WDR13, TPM3, GINS3,
LMF2, WDR53, MIR484, PPP2R3B, GLIPR1, EXOC2, DUS2, ZEB1-AS1, SLC25A46, FAM89B, ZNF547, BABAM1, MAPKAPK2, ANXA3, GTF2H3, OPA3, CD320, MLLT6, C3, MED20, DCAF5, SMG8, TLE3, DSC2, MIR615,
RAD54L, ADM, TERC, JUNB, ACYP2, TRAK2, UHRF1, BMS1P4, APIP, CWC25, PTCD1, MIXL1, KIAA0753, FNDC3B, RAET1K, STX4, CTNND1, MIR663B, TBC1D10B, U2SURP, GHITM, EIF3F, NR4A3, NR2F1-AS1, CES1,
PRDM4, RPS15A, TAOK3, MAT1A, RAB11B, HEXIM2, PDHX, CTU2, FBXO30, PPIG, SLC30A7, TSHZ1, LACTB, PFKFB3, CHMP4A, MED9, MIR3142, KAT5, GCLC, SAE1, MUS81, C1D, MIR4453, CWF19L1, RPS7,
TNRC18, CTDSP1, THUMPD1, GBP2, MED24, SETD3, HACD1, PARN, PIKFYVE, MTTP, TRAF7, NDUFA5, MICALL2, ZNF561, AFG2A, MIR629, IBTK, SUCLG1, VCL, MIR663A, SLC39A13, MIR4734, PDLIM7, ZMYND8, DCTN6,
HOXA5, EML4, DNAH9, SUSD1, MYL6, CARF, DNAL4, AARSD1, ZNF644, SP140L, AURKA, PTMS, DNAJB12, UBALD1, KLHDC10, FOSL2, ZNF687, SSBP1, RPS8, HEATR6, INTS12, MEIS1, TBXAS1, ITIH3, ID2,
TBC1D22A, TARS2, PRKRIP1, ZNRD2, HPS4, EEF1B2, NUMB, COX19, AASDH, SNORA21, TBP, TLE4, KLC4, PLEKHG2, SRRD, POMT1, VPS13D, TRAPPC2, AKAP7, ANKRD54, AURKB, TADA3, TMX2-CTNND1, ZNF165, INPPL1,
AFG1L, EXTL2, SPHK2, MIR30C1, ALDH6A1, DYNC2I1, MBNL1-AS1, DDX18, NDUFB6, MAP3K14, POP4, HECTD3, PSKH1, EMG1, ZYX, CYP20A1, SEC23A, POLDIP3, CTSA, ZNF460, UBXN6, CAMK2D, FAN1, VAMP4, RAF1,
AP4B1, STX18-AS1, ZSWIM6, GALK2, CCDC191, TMEM101, SMG7, TRAPPC2B, CTNNBIP1, OPA1, MAP3K7, VPS28, PEX13, CTC1, PRM1, HNRNPD, ACTR3, IL4R, AP1G1, DPH3, MCL1, TTC21A, SOST, CPT2, TRAF3IP2-AS1,
TRMT1, MAPKBP1, PHF7, GNAZ, FOS, FGFR1OP2, ZSCAN31, TAF5L, SNRNP27, CAPRIN1, BDP1, C2CD5, CDC23, NUP153, GATC, POLD1, YIPF2, ABCB10, MUL1, SLC25A33, VKORC1L1, UROD, CAP1, LIMA1, RNF166,
S100PBP, PCNP, CDK11A, VEZT, SRF, PXT1, MIR4779, HDGF, ACTB, SNX2, STMND1, RWDD1, SEPTIN7P2, GSPT1, MIR4657, ANGPTL3, POC1B-GALNT4, EGR3, EIF3H, TRAF5, GNAL, ANKS1A, ZNF384, DXO, RBM28,
KCTD5, CHMP4B, GRB2, BUD23, MLST8, UQCRC2, HELQ, UBR2, MYH11, EGLN1, ISG20L2, ARSK, YARS1, SNORD48, ZNF350, WDFY1, IPO4, NME1-NME2, KRAS, TUFM, CBX7, PHB2, SUN2, FANCD2, MRPS35,
HDLBP, TMEM25, GRB7, HOMER1, OSBPL2, EIF6, RUNDC1, DCLRE1B, ISG15, MRGPRF, KLHL21, VASP, ZNF76, BCL2L2, ZBTB5, PEX14, NOSIP, SNORD46, PIGF, TMEM134, HEXD, BCL2L2-PABPN1, WDR11, TBL3, H2AC4,
INTS13, DDX28, MYL12A, MIR4453HG, ZNF408, RAPGEF6, PWP1, UTP3, SYNJ2, WDR24, DPH1, DZANK1, SINHCAF, URB2, NDUFAF1, RSU1, FAM168A, SND1, MRPS6, IQGAP1, ARPC4, MYC, RPN2, KDM3A, PLA2G15,
ORMDL3, MTMR4, REV3L, MAPK14, POLR3F, TFPT, MRPL2, RIF1, EARS2, TUBGCP6, UTP11, MIR638, H2BC11, HEATR5A, AGRN, LINC00273, PET117, TRMT61B, MADD, NOL10, H2BC17, NUP42, ECH1, SLC43A1, OPN3,
DCP1B, LPP-AS2, CCDC71, PGD, RPPH1, GRB14, ERBIN, WDR12, CDKN1A, PFN1, SBDS, H2AC8, MAGOHB, ADRA1A, SNORD95, H4C3, PPIL4, LPP, PTGR3, MAP3K20, PCNX3, WDR1, DCUN1D3, MTRF1L, WDR4,
SF3A3, RECQL, SRRM1, TPM1, GOLPH3L, TXNDC17, UPF2, IRF3, PFAS, ACIN1, LYRM1, RRS1, TMEM242, BCL2L12, FOSL1, METTL13, ZDHHC24, PUM1, N4BP1, FASTKD1, STX10, TUG1, TYW1, SLC9B2, IPO11,
BLOC1S5, DCTN5, PEX10, H2AC17, IDH3B, MIR3170, SERTAD3, VAT1L, MIR4505, RRP1, PSD, SNORD55, SLC20A2, RPS19BP1, ENTPD5, RACK1, SNORD51, CCAR2, MRPS23, NDUFA10, EIF2B1

Experiment (factor, cell type, genome): SRF HEPG2 HG19
